Organism: Homo sapiens
Source: Enrichr library Rummagene signatures
Set type: gene sets mined from supplementary tables of open-access papers
Resource: https://rummagene.com/

Labelled up (29):
- ABCC4 (ATP binding cassette subfamily C member 4 (PEL blood group))
- ADAMTS1 (ADAM metallopeptidase with thrombospondin type 1 motif 1)
- ARID5B (AT-rich interaction domain 5B)
- BMPR1B (bone morphogenetic protein receptor type 1B)
- CAMKK2 (calcium/calmodulin dependent protein kinase kinase 2)
- DHCR24 (24-dehydrocholesterol reductase)
- ELOVL5 (ELOVL fatty acid elongase 5)
- FKBP5 (FKBP prolyl isomerase 5)
- HMGCR (3-hydroxy-3-methylglutaryl-CoA reductase)
- HMGCS1 (3-hydroxy-3-methylglutaryl-CoA synthase 1)
- HOMER2 (homer scaffold protein 2)
- INPP4B (inositol polyphosphate-4-phosphatase type II B)
- ITGAV (integrin subunit alpha V)
- KLK1 (kallikrein 1)
- LIFR (LIF receptor subunit alpha)
- NCOA4 (nuclear receptor coactivator 4)
- NGLY1 (N-glycanase 1)
- NKX3-1 (NK3 homeobox 1)
- PLPP1 (phospholipid phosphatase 1)
- PTK2B (protein tyrosine kinase 2 beta)
- RAB4A (RAB4A, member RAS oncogene family)
- SCD (stearoyl-CoA desaturase)
- SELENOP (selenoprotein P)
- SMS (spermine synthase)
- SORD (sorbitol dehydrogenase)
- TMPRSS2 (transmembrane serine protease 2)
- TNFAIP8 (TNF alpha induced protein 8)
- TPD52 (tumor protein D52)
- UBE2J1 (ubiquitin conjugating enzyme E2 J1)

Gene set: PMC5364060-NIHMS808256-supplement-supp table1.xlsx-EG1 Pathways Up - Genes-Androgen Response
Study: PMC5364060
